microRNA set: mir-214
Organism: Rattus norvegicus
Source: miEAA, miRBase Family precursor

microRNAs (2):
- rno-mir-214
- rno-mir-3120
